LARC complex (LCR-associated remodeling complex)
Homo sapiens, Harmonizome dataset CORUM Protein Complexes

Link: http://mips.helmholtz-muenchen.de/genre/proj/corum/complexdetails.html?id=778
Set type: protein complex
Association: protein-protein complex associations from curated complexes
Measurement: association by literature curation

Genes (19):
- ACTB (actin beta)
- CHD4 (chromodomain helicase DNA binding protein 4)
- HNRNPC (heterogeneous nuclear ribonucleoprotein C)
- SMARCD2 (SWI/SNF related BAF chromatin remodeling complex subunit D2)
- SMARCB1 (SWI/SNF related BAF chromatin remodeling complex subunit B1)
- ACTL6A (actin like 6A)
- RBBP4 (RB binding protein 4, chromatin remodeling factor)
- ARID1A (AT-rich interaction domain 1A)
- SMARCC2 (SWI/SNF related BAF chromatin remodeling complex subunit C2)
- MBD2 (methyl-CpG binding domain protein 2)
- GATAD2B (GATA zinc finger domain containing 2B)
- HDAC1 (histone deacetylase 1)
- DPF2 (double PHD fingers 2)
- SMARCA4 (SWI/SNF related BAF chromatin remodeling complex subunit ATPase 4)
- MTA2 (metastasis associated 1 family member 2)
- MBD3 (methyl-CpG binding domain protein 3)
- SMARCC1 (SWI/SNF related BAF chromatin remodeling complex subunit C1)
- SMARCE1 (SWI/SNF related BAF chromatin remodeling complex subunit E1)
- HDAC2 (histone deacetylase 2)
